Organism: Homo sapiens
Source: Probes & Drugs

Targets (9):
- POLB (DNA polymerase beta): biochemical pActivity 5.2
- RORC (RAR related orphan receptor C): biochemical pActivity 4.88
- MEN1 (menin 1): biochemical pActivity 5.6
- L3MBTL1 (L3MBTL histone methyl-lysine binding protein 1): biochemical pActivity 4.5
- PTPN11 (protein tyrosine phosphatase non-receptor type 11): biochemical pActivity 4.95
- KMT2A (lysine methyltransferase 2A): biochemical pActivity 4.5
- FBXO3 (F-box protein 3): biochemical pActivity 4.75
- CASP6 (caspase 6): biochemical pActivity 5.07
- TGR: biochemical pActivity 5.7

Compound: PD227669
